H zone
Drosophila melanogaster, Gene Ontology annotations

A relatively pale zone traversing the center of the A band of a sarcomere, visible in relaxed muscle fibers; consists of the central portion of thick (myosin) filaments that are not overlapped by thin (actin) filaments.

Identifier: GO:0031673
Synonyms: H band; H disc
Parent terms: is a cellular anatomical structure; part of A band
Aspect: cellular component
Evidence codes: IDA direct assay

Genes annotated directly (3):
- TBPH (TAR DNA-binding protein-43 homolog): located in, IDA PMID:23118342
- bsf (bicoid stability factor): located in, IDA PMID:23118342
- mbl (muscleblind): located in, IDA PMID:23118342
